Organism: Homo sapiens
Source: Harmonizome dataset TargetScan Predicted Conserved microRNA Targets
Set type: microRNA
Association: target gene-microRNA associations predicted using conserved miRNA seed sequences
Measurement: association by computational motif search

Genes (118):
CBX5 KPNA6 GFRA2 PLAG1 GAS1 SETD6 WASF3 MMADHC EVI5 HINFP CLIP3 ATL2 HTRA2 FNDC7 CEP350 KLF12 SLC14A1 RFTN1 KREMEN1 TSPAN5 COL4A4 PTPRT RBL1 NFATC3 C2CD4A
KLF15 ZNF518B HPSE2 TTC31 ZPBP2 ABCA1 CENPO NKRF CNTNAP2 PRICKLE2 MMAB GEMIN8 KCNE5 FOXJ1 SMG7 RET PMF1 RGS6 LUC7L3 DYNLT4 SUMO2 PMP2 C2orf42 GSE1 ZNRF2
NLGN1 SEMA6A PLPP3 SETD7 MCFD2 DIRAS2 PBX1 PHOX2B PPM1A TMEM87A GGNBP2 PAPPA XPNPEP2 CLASP1 ARHGEF12 RAPGEF2 ZNF423 LRP8 WAC PPP1R16B ZMYM2 ARHGEF6 ACVR2B UBE2G1 MAGIX
BHLHE41 QKI CASK TENT4B SMG1 CNOT2 NALF2 GABRB3 LRFN2 DGCR2 SMOC1 WDR82 DCAF16 ASIC1 DDX54 CCDC88A BNC2 UBE2Q1 C6orf89 GNG2 SBNO1 TSHZ2 PHAF1 KDM7A ADAMTS15
ESRRG UNC13A RBM14 EMP2 LRCH4 ELMO1 ARMH3 LMBR1 FAM120C SV2B AAK1 CACNG2 L2HGDH CADM2 ITIH5 OLFML2A SMC1A RNF44

Gene set: hsa-miR-4764-5p
Link: http://www.targetscan.org/cgi-bin/targetscan/vert_70/targetscan.cgi?mirg=hsa-miR-4764-5p
